Organism: Mus musculus
Source: Enrichr library MGI Mammalian Phenotype Level 4 2024
Set type: genes associated with a phenotype
Resource: http://www.informatics.jax.org/

Genes (17):
Lgals3, Lcn2, Smtn, Cd36, Il18, Muc5b, Cyba, Brca2, Clcn3, Ctsc, Ffar2, Mpo, Spi1, SERPINB1, Il1r1, Cfp, Bcr

Gene set: Sepsis MP:0005044
